Relations of Homo sapiens AKAP8L in curated interaction databases, through Pathway Commons

AKAP8L interacts with ABI2 (IntAct/BioGRID) [PMID 32296183]; AIFM1 (IntAct/BioGRID) [PMID 29568061]; AKAP8 (IntAct) [PMID 16980585]; AMBRA1 (BioGRID) [PMID 30166453]; ANAPC5 (BioGRID) [PMID 35831314]; ANKRD28 (IntAct/BioGRID) [PMID 24255178]; ARHGAP24 (BioGRID) [PMID 36168627]; ATOSB (IntAct/BioGRID) [PMID 32296183]; ATPAF2 (IntAct/BioGRID) [PMID 32296183]; AURKA (BioGRID) [PMID 32989298]; AURKB (IntAct) [PMID 16980585]; BAD (IntAct/BioGRID) [PMID 31980649]; BAP1 (BioGRID) [PMID 35446349]; BARD1 (BioGRID) [PMID 22990118]; BCAP31 (BioGRID) [PMID 35831314]; BET1 (IntAct/BioGRID) [PMID 29568061]; BMI1 (BioGRID) [PMID 24457600]; BRD1 (BioGRID) [PMID 31753913]; BRD3 (BioGRID) [PMID 31753913]; BRD7 (BioGRID) [PMID 30940648]; BRPF3 (BioGRID) [PMID 31753913]; CAND1 (IntAct/BioGRID) [PMID 21145461]; CAPZB (BioGRID) [PMID 35271311]; CARHSP1 (IntAct/BioGRID) [PMID 32296183]; CATSPER1 (IntAct/BioGRID) [PMID 32296183].
AKAP8L interacts with CBFB (BioGRID) [PMID 31253590]; CCDC120 (IntAct/BioGRID) [PMID 32296183]; CCDC24 (IntAct/BioGRID) [PMID 32296183]; CCNF (BioGRID) [PMID 36114006]; CCT2 (IntAct) [PMID 16980585]; CDC6 (BioGRID) [PMID 12538639]; CFTR (IntAct) [PMID 36012204]; CHD3 (BioGRID) [PMID 28977666]; CHD4 (BioGRID) [PMID 28977666]; CIAO1 (IntAct) [PMID 17353931]; CIC (BioGRID) [PMID 29844126]; CIT (BioGRID) [PMID 31586073]; CLUAP1 (BioGRID) [PMID 29615496]; CNNM3 (IntAct/BioGRID) [PMID 32296183]; CREB5 (IntAct/BioGRID) [PMID 32296183]; CSTF2 (IntAct/BioGRID) [PMID 32296183]; CSTF2T (IntAct/BioGRID) [PMID 32296183]; CTSL (BioGRID) [PMID 34709727]; CUL1 (IntAct/BioGRID) [PMID 21145461]; CUL2 (IntAct/BioGRID) [PMID 21145461]; CUL3 (IntAct/BioGRID) [PMID 21145461, 26949739, 35563538]; DDA1 (BioGRID) [PMID 37689310]; DDX21 (BioGRID) [PMID 35271311]; DDX60 (IntAct/BioGRID) [PMID 30833792]; DGCR6 (IntAct/BioGRID) [PMID 32296183].
AKAP8L interacts with DHX9 (BioGRID) [PMID 10748171, 11402034]; DMRT3 (IntAct/BioGRID) [PMID 32296183]; DNAJB6 (BioGRID) [PMID 35271311]; DNAJC7 (BioGRID) [PMID 35271311]; DOT1L (BioGRID) [PMID 35850772]; DPP4 (BioGRID) [PMID 34709727]; DSCR9 (IntAct) [PMID 35914814]; DUSP16 (IntAct/BioGRID) [PMID 28330616]; E2F4 (BioGRID) [PMID 35253629]; ECT2 (BioGRID) [PMID 31586073]; EGLN3 (BioGRID) [PMID 26972000]; EMD (BioGRID) [PMID 11034899]; ENKD1 (IntAct/BioGRID) [PMID 32296183]; EPAS1 (BioGRID) [PMID 23275444]; ESR1 (IntAct/BioGRID) [PMID 31527615]; ESR2 (BioGRID) [PMID 29509190]; FAM222B (IntAct) [PMID 32296183]; FBXW11 (BioGRID) [PMID 25515538]; FMR1 (IntAct) [PMID 31413325]; FOXD4 (IntAct/BioGRID) [PMID 32296183]; FRS3 (IntAct) [PMID 32296183]; FZR1 (BioGRID) [PMID 33306668]; GATA4 (BioGRID) [PMID 35182466]; GPANK1 (IntAct/BioGRID) [PMID 32296183]; GPS2 (IntAct/BioGRID) [PMID 32296183].
AKAP8L interacts with GRB10 (IntAct/BioGRID) [PMID 31980649]; GRK6 (IntAct/BioGRID) [PMID 32707033]; HAPSTR1 (BioGRID) [PMID 33660365]; HDAC1 (IntAct/BioGRID) [PMID 26949739]; HDAC11 (IntAct/BioGRID) [PMID 23752268]; HDAC2 (IntAct) [PMID 26949739]; HDAC3 (IntAct) [PMID 16980585]; HEMK1 (IntAct/BioGRID) [PMID 32296183]; HGS (IntAct/BioGRID) [PMID 32296183]; HNF4A (BIND) [PMID 14988562]; HSCB (IntAct/BioGRID) [PMID 28380382]; HSF4 (IntAct/BioGRID) [PMID 32296183]; HSPA8 (BioGRID) [PMID 27684187]; HSPB1 (BioGRID) [PMID 30669930]; HSPB8 (IntAct/BioGRID) [PMID 32707033]; HSPD1 (BioGRID) [PMID 35271311]; HTT (IntAct) [PMID 16391387]; HUNK (IntAct) [PMID 35914814]; IFT27 (IntAct) [PMID 27173435]; IGF1R (IntAct/BioGRID) [PMID 35384245]; ILK (IntAct/BioGRID) [PMID 23455922, 32707033]; INCA1 (IntAct/BioGRID) [PMID 32296183]; IQGAP2 (BioGRID) [PMID 35831314]; IRAK1 (IntAct/BioGRID) [PMID 32707033]; IRS4 (IntAct/BioGRID) [PMID 25036637].
AKAP8L interacts with ITFG1 (BioGRID) [PMID 25437307]; KATNAL2 (BioGRID) [PMID 35831314]; KATNIP (IntAct) [PMID 26714646]; KDM1A (BioGRID) [PMID 34709266]; KIF14 (BioGRID) [PMID 31586073]; KIF20A (BioGRID) [PMID 31586073]; KIF23 (BioGRID) [PMID 31586073]; KLF15 (IntAct/BioGRID) [PMID 35140242]; KLF16 (IntAct/BioGRID) [PMID 35140242]; KLF5 (IntAct/BioGRID) [PMID 35140242]; KLF8 (IntAct/BioGRID) [PMID 35140242]; KPRP (IntAct/BioGRID) [PMID 32296183]; L3MBTL1 (IntAct/BioGRID) [PMID 27705803]; LAGE3 (IntAct/BioGRID) [PMID 32296183]; LATS1 (BioGRID) [PMID 35941108]; LBR (BioGRID) [PMID 11034899]; LIN28A (IntAct) [PMID 34816099]; LMNA (IntAct/BioGRID) [PMID 29568061]; MACROH2A1 (BioGRID) [PMID 35831314]; MAGED1 (IntAct/BioGRID) [PMID 17353931]; MAP2K7 (IntAct/BioGRID) [PMID 32707033]; MAP3K14 (IntAct/BioGRID) [PMID 32707033]; MAP3K3 (IntAct) [PMID 14743216]; MAPK6 (BioGRID) [PMID 26972000]; MATR3 (IntAct/BioGRID) [PMID 26496610, 29884807].
AKAP8L interacts with MECOM (BioGRID) [PMID 30462309]; MEN1 (BioGRID) [PMID 35850772]; METTL14 (BioGRID) [PMID 36597993]; METTL3 (IntAct/BioGRID) [PMID 29507755]; MOV10 (BioGRID) [PMID 22658674]; MPLKIP (IntAct) [PMID 32296183]; MYC (IntAct/BioGRID) [PMID 17314511, 29467282, 35013218, 36424410]; MYCN (BioGRID) [PMID 35013218]; MYO3B (IntAct/BioGRID) [PMID 32707033]; MYOZ1 (IntAct/BioGRID) [PMID 32296183]; MYPOP (IntAct/BioGRID) [PMID 32296183]; NANOG (BioGRID) [PMID 26687479]; NBEAL2 (IntAct) [PMID 29187380]; NCOR2 (IntAct) [PMID 16980585]; NEK4 (IntAct/BioGRID) [PMID 25798074]; NF2 (BioGRID) [PMID 26549023]; NOLC1 (BioGRID) [PMID 35831314]; NR2C2 (BioGRID) [PMID 30463901]; NRBP2 (IntAct/BioGRID) [PMID 32707033]; NTRK1 (BioGRID) [PMID 25921289]; NUDCD1 (IntAct) [PMID 29021621]; PATZ1 (IntAct/BioGRID) [PMID 32296183]; PCDHB14 (IntAct/BioGRID) [PMID 32296183]; PDIA4 (BioGRID) [PMID 35831314]; PEF1 (IntAct/BioGRID) [PMID 32296183].
AKAP8L interacts with PEX3 (BioGRID) [PMID 34079125]; PHB1 (BioGRID) [PMID 27025967]; PHF21A (BioGRID) [PMID 34709266]; PHIP (BioGRID) [PMID 31753913]; PITX1 (IntAct/BioGRID) [PMID 32296183]; PKN1 (IntAct) [PMID 32296183]; PKN3 (IntAct/BioGRID) [PMID 32707033]; PLEKHA4 (BioGRID) [PMID 31091453]; PLEKHG4 (BioGRID) [PMID 32203420]; PLEKHN1 (IntAct/BioGRID) [PMID 32296183]; POLR1E (BioGRID) [PMID 34079125]; POLR2A (BioGRID) [PMID 35831314]; PPEF2 (IntAct/BioGRID) [PMID 27880917]; PPP1R15A (IntAct) [PMID 29109149]; PRKAA2 (IntAct/BioGRID) [PMID 32296183]; PRKACB (BioGRID) [PMID 34244791]; PRKACG (IntAct/BioGRID) [PMID 32707033]; PRKN (BioGRID) [PMID 35256949, 35509820]; PRMT1 (BioGRID) [PMID 34728620]; PRPF40A (IntAct) [PMID 16391387]; PTCH1 (BioGRID) [PMID 26885983]; PTP4A2 (BioGRID) [PMID 36300783]; RAF1 (IntAct/BioGRID) [PMID 31980649, 36244648, 37045861]; RAMAC (IntAct/BioGRID) [PMID 32296183]; RBM39 (BioGRID) [PMID 28302793].
AKAP8L interacts with RC3H1 (BioGRID) [PMID 26170170]; RCOR1 (BioGRID) [PMID 34709266]; RECQL4 (BioGRID) [PMID 29229926]; RELA (IntAct/DIP/BioGRID) [PMID 14743216, 35831314]; RIPK4 (BioGRID) [PMID 29435596]; RNF113A (BioGRID) [PMID 35819319]; RNF2 (BioGRID) [PMID 24457600]; RNF31 (BioGRID) [PMID 24726327, 27545878]; RNF43 (IntAct/BioGRID) [PMID 18313049, 35676246]; RNPS1 (BioGRID) [PMID 35831314]; RPS6 (IntAct/BioGRID) [PMID 29568061]; RTP5 (IntAct/BioGRID) [PMID 32296183]; RUSC1 (IntAct/BioGRID) [PMID 32296183]; SAMD4A (IntAct/BioGRID) [PMID 32296183]; SAXO1 (IntAct/BioGRID) [PMID 32296183]; SAXO4 (IntAct/BioGRID) [PMID 32296183]; SEC16A (IntAct/BioGRID) [PMID 26496610]; SH3RF2 (IntAct/BioGRID) [PMID 32296183]; SHMT2 (BioGRID) [PMID 22658674]; SIRT6 (BioGRID) [PMID 34244565]; SLC16A11 (IntAct) [PMID 28666119]; SLX4 (BioGRID) [PMID 37071664]; SMAD2 (IntAct) [PMID 20195357]; SMURF1 (BioGRID) [PMID 34662580]; SNRNP70 (BioGRID) [PMID 29802200].
AKAP8L interacts with SNRPC (IntAct/BioGRID) [PMID 32296183, 35271311]; SOCS1 (IntAct/BioGRID) [PMID 31980649]; SOX2 (BioGRID) [PMID 34732716]; SP100 (BioGRID) [PMID 31753913]; SPDYE4 (IntAct) [PMID 35016035]; SPRTN (BioGRID) [PMID 33567341]; SSRP1 (BioGRID) [PMID 35271311]; SUZ12 (BioGRID) [PMID 24457600]; TAF1 (BIND/BioGRID) [PMID 12808131, 31753913]; TEKT4 (IntAct/BioGRID) [PMID 32296183]; TEKT5 (IntAct/BioGRID) [PMID 32296183]; TENT5B (IntAct/BioGRID) [PMID 32296183]; TFAP2D (IntAct/BioGRID) [PMID 32296183]; TGFB1 (BioGRID) [PMID 27684187]; TIAL1 (IntAct/BioGRID) [PMID 32296183]; TIPARP (BioGRID) [PMID 35439318]; TLE3 (BioGRID) [PMID 37689310]; TLE5 (IntAct/BioGRID) [PMID 32296183]; TMPO (BioGRID) [PMID 11034899, 12538639]; TMSB4X (IntAct/BioGRID) [PMID 32296183]; TOP3B (BioGRID) [PMID 34709727]; TP53 (BioGRID) [PMID 32807901]; TP53BP1 (IntAct/BioGRID) [PMID 29656893]; TRIB3 (IntAct/BioGRID) [PMID 32296183]; TRIM14 (BioGRID) [PMID 29053956].
AKAP8L interacts with TRIM25 (BioGRID) [PMID 29117863]; TRIM28 (BioGRID) [PMID 25882849]; TRIM31 (BioGRID) [PMID 34650049]; TRIM66 (BioGRID) [PMID 31753913]; TRIM67 (BioGRID) [PMID 36215168]; TSGA10IP (IntAct/BioGRID) [PMID 32296183]; TUBA1A (IntAct/BioGRID) [PMID 29568061]; TULP3 (BioGRID) [PMID 33187986]; TYK2 (IntAct) [PMID 32296183]; UHMK1 (IntAct/BioGRID) [PMID 32707033]; WDR25 (IntAct/BioGRID) [PMID 32296183]; XPO1 (BioGRID) [PMID 26673895]; ZBTB2 (BioGRID) [PMID 33301849]; ZBTB38 (BioGRID) [PMID 29490077]; ZC3H18 (BioGRID) [PMID 29298432]; ZDHHC5 (IntAct) [PMID 31402609]; ZIC1 (IntAct) [PMID 32296183]; ZNF211 (IntAct/BioGRID) [PMID 27705803]; ZNF366 (IntAct/BioGRID) [PMID 32296183]; ZNF746 (BioGRID) [PMID 25315684]; ZNF785 (IntAct) [PMID 32296183]; ZRANB1 (BioGRID) [PMID 35944360].
AKAP8L is in a complex with CHUK (CORUM) [PMID 14743216]; IQGAP2 (CORUM) [PMID 14743216]; RELA (CORUM) [PMID 14743216]; TNIP2 (CORUM) [PMID 14743216].